GO term: caveolar macromolecular signaling complex
Species: Mus musculus
Database: Gene Ontology annotations
Description: A complex composed of proteins required for beta adrenergic receptor activation of protein kinase A. It includes the Cav 12. subunit of L-type calcium channel, protein kinase A regulatory subunit 2(PKAR2), adenyl cyclase, beta-adrenergic receptor, G-alpha-S, protein phosphatase 2A (PP2A) and caveolin 3 (CAV3).
Identifier: GO:0002095
Synonyms: caveolar macromolecular signalling complex
Parent terms: is a plasma membrane protein complex; part of caveola
Aspect: cellular component
Evidence codes: IDA direct assay

Genes annotated directly (3):
- Cacna1c (calcium channel, voltage-dependent, L type, alpha 1C subunit): part of, IDA PMID:16648270
- Cav1 (caveolin 1, caveolae protein): part of, IDA PMID:11884617
- Cav2 (caveolin 2): part of, IDA PMID:11884617
